Organism: Homo sapiens
Source: CellMarker 2.0
Tissue: Bone marrow
Condition: normal

Marker genes (1):
- IRF8 (interferon regulatory factor 8): experiment (PMID 32997960)

Cell type: Monocyte progenitor cell, Bone marrow
Cell Ontology: CL:0000557
Papers: MYC Promotes Bone Marrow Stem Cell Dysfunction in Fanconi Anemia. Cell stem cell 2020 (PMID 32997960)
